ACOT9 (Homo sapiens): relations recorded in curated interaction databases

ACOT9 interacts with AAK1 (IntAct/BioGRID) [PMID 32707033]; AARS2 (BioGRID) [PMID 34079125]; AGPS (BioGRID) [PMID 31536960]; AGR2 (BioGRID) [PMID 30575818]; APPL2 (BioGRID) [PMID 35831314]; ARHGAP36 (BioGRID) [PMID 32203420]; ASH2L (BioGRID) [PMID 33961781]; ATP5MF (BioGRID) [PMID 31536960]; ATP5MG (BioGRID) [PMID 31536960]; ATP5MK (BioGRID) [PMID 31536960]; ATXN3 (BioGRID) [PMID 29111377, 30455355]; BCAR1 (IntAct) [PMID 28007913]; BET1 (IntAct/BioGRID) [PMID 29568061]; BRD7 (BioGRID) [PMID 30940648]; C11orf52 (BioGRID) [PMID 34079125]; C15orf48 (BioGRID) [PMID 31536960]; C6 (IntAct/BioGRID) [PMID 28514442, 33961781]; C9orf78 (BioGRID) [PMID 35241646]; CABP2 (BioGRID) [PMID 33961781]; CAPZB (BioGRID) [PMID 35271311]; CCNF (BioGRID) [PMID 36114006]; CFTR (IntAct) [PMID 26618866, 29924966, 36012204]; CLPP (BioGRID) [PMID 32628020]; COIL (BioGRID) [PMID 34079125]; COMMD10 (IntAct/BioGRID) [PMID 28514442].
ACOT9 interacts with COX7A2L (BioGRID) [PMID 31536960]; COX8A (BioGRID) [PMID 34079125]; CS (BioGRID) [PMID 34079125]; CUL3 (BioGRID) [PMID 35563538]; CYB5R1 (BioGRID) [PMID 31536960]; CYB5R3 (BioGRID) [PMID 31536960]; DAB2 (BioGRID) [PMID 22323290]; DDRGK1 (BioGRID) [PMID 32807901]; DLST (IntAct/BioGRID) [PMID 29128334]; DNAAF8 (IntAct/BioGRID) [PMID 28514442, 33961781]; DUSP13A (BioGRID) [PMID 27432908]; DUSP13B (BioGRID) [PMID 27432908]; DYRK2 (IntAct/BioGRID) [PMID 32707033]; EFTUD2 (BioGRID) [PMID 28515276]; EGFR (BioGRID) [PMID 23956138, 24797263]; EPB41L4A (BioGRID) [PMID 34079125]; EPHA1 (IntAct/BioGRID) [PMID 28514442]; ESR2 (BioGRID) [PMID 29509190]; F9 (IntAct/BioGRID) [PMID 28514442, 33961781]; FBXO32 (BioGRID) [PMID 33462405]; FBXO6 (BioGRID) [PMID 22268729]; FGFR3 (IntAct/BioGRID) [PMID 35384245]; FKBP5 (BioGRID) [PMID 35831314]; FLT4 (IntAct/BioGRID) [PMID 35384245]; GATD3 (BioGRID) [PMID 32877691].
ACOT9 interacts with GFPT2 (IntAct/BioGRID) [PMID 28514442, 33961781]; GNB2 (BioGRID) [PMID 37689310]; GRSF1 (BioGRID) [PMID 23473034]; HADHA (BioGRID) [PMID 31536960]; HDAC6 (BioGRID) [PMID 35676659]; HHIPL1 (BioGRID) [PMID 33961781]; HIBCH (BioGRID) [PMID 26344197]; HOOK3 (BioGRID) [PMID 28718761]; HSCB (IntAct/BioGRID) [PMID 28380382]; HSPA8 (BioGRID) [PMID 27684187]; HSPD1 (IntAct/BioGRID) [PMID 29568061]; INS (BioGRID) [PMID 32457219]; ISLR (IntAct/BioGRID) [PMID 26186194, 28514442, 33961781]; ISY1 (BioGRID) [PMID 33961781]; KCMF1 (BioGRID) [PMID 25582440, 33961781]; KIF23 (BioGRID) [PMID 31586073]; KIR2DS2 (BioGRID) [PMID 33961781]; KIR3DL3 (BioGRID) [PMID 33961781]; KRT7 (BioGRID) [PMID 33961781]; L3HYPDH (IntAct/BioGRID) [PMID 26186194, 28514442]; LAMP3 (IntAct/BioGRID) [PMID 28514442, 33961781]; LETM1 (BioGRID) [PMID 31536960]; LRRK2 (IntAct) [PMID 31046837]; MAPT (IntAct) [PMID 35063084]; MDH2 (BioGRID) [PMID 32877691].
ACOT9 interacts with MGST1 (BioGRID) [PMID 31536960]; MGST3 (IntAct/BioGRID) [PMID 29568061, 31536960]; MICOS10 (BioGRID) [PMID 22114354]; MPL (BioGRID) [PMID 33961781]; MRM1 (BioGRID) [PMID 29568061]; MRPL58 (IntAct/BioGRID) [PMID 20186120]; MYO16 (IntAct/BioGRID) [PMID 21946561]; NANOG (BioGRID) [PMID 26687479]; NDUFS7 (IntAct/BioGRID) [PMID 28514442]; NIN (BioGRID) [PMID 28718761]; NR2C2 (BioGRID) [PMID 30463901]; NRBP1 (BioGRID) [PMID 33961781]; NUP35 (BioGRID) [PMID 32344865]; NYAP1 (BioGRID) [PMID 21946561]; NYAP2 (BioGRID) [PMID 21946561]; OBSL1 (BioGRID) [PMID 31343991]; OCIAD2 (BioGRID) [PMID 31536960]; OXLD1 (BioGRID) [PMID 26186194]; PARP1 (BioGRID) [PMID 34079125]; PCDHGB1 (IntAct/BioGRID) [PMID 28514442]; PCM1 (IntAct/BioGRID) [PMID 26638075]; PDHA1 (BioGRID) [PMID 34079125]; PDK1 (IntAct/BioGRID) [PMID 29568061]; PDPK1 (IntAct/BioGRID) [PMID 31980649, 36736316]; PLD6 (BioGRID) [PMID 35007762].
ACOT9 interacts with PLEKHA4 (BioGRID) [PMID 31091453]; POLR1E (BioGRID) [PMID 34079125]; POLR1G (BioGRID) [PMID 34079125]; POU5F1 (BioGRID) [PMID 26687479]; PRDX2 (BioGRID) [PMID 31536960]; PREB (BioGRID) [PMID 31536960]; PRKN (BioGRID) [PMID 35256949, 35509820]; PROZ (IntAct/BioGRID) [PMID 28514442]; PSG8 (IntAct/BioGRID) [PMID 28514442, 33961781]; PSMA7 (BioGRID) [PMID 35831314]; PSME1 (BioGRID) [PMID 35831314]; PTX3 (BioGRID) [PMID 33961781]; RAB1A (BioGRID) [PMID 31536960]; RAB7A (BioGRID) [PMID 31536960]; RABGGTB (IntAct/BioGRID) [PMID 26186194, 28514442, 33961781]; RAC1 (IntAct/BioGRID) [PMID 31980649]; RET (BioGRID) [PMID 26638075]; RHOA (BioGRID) [PMID 31871319]; RHOB (BioGRID) [PMID 34079125]; RHOG (BioGRID) [PMID 31871319]; RNF181 (BioGRID) [PMID 33961781]; RPGRIP1L (IntAct/BioGRID) [PMID 26638075]; RYBP (IntAct) [PMID 34316702]; SCCPDH (BioGRID) [PMID 31536960]; SCLT1 (IntAct/BioGRID) [PMID 26638075].
ACOT9 interacts with SETDB1 (IntAct/BioGRID) [PMID 26186194, 28514442]; SFXN1 (BioGRID) [PMID 31536960]; SHC1 (IntAct/BioGRID) [PMID 31980649]; SHMT2 (BioGRID) [PMID 31536960]; SIRT4 (IntAct) [PMID 25525879]; SKA3 (BioGRID) [PMID 33106477]; SLC25A1 (BioGRID) [PMID 31536960]; SLC25A20 (BioGRID) [PMID 31536960]; SNRNP70 (BioGRID) [PMID 29802200]; SPANXN4 (BioGRID) [PMID 33961781]; SPRTN (BioGRID) [PMID 33567341]; STAU1 (BioGRID) [PMID 36232890]; TBC1D32 (BioGRID) [PMID 32060556]; TBRG4 (BioGRID) [PMID 32877691]; TIPARP (BioGRID) [PMID 35439318]; TMPRSS11B (BioGRID) [PMID 34709727]; TMPRSS4 (BioGRID) [PMID 34709727]; TOMM5 (BioGRID) [PMID 31536960]; TPSB2 (IntAct/BioGRID) [PMID 28514442]; TRAP1 (BioGRID) [PMID 34079125]; TRIM25 (BioGRID) [PMID 29117863]; TRIM67 (BioGRID) [PMID 36215168]; TRMT2A (IntAct/BioGRID) [PMID 28514442, 33961781]; TRMT61B (IntAct/BioGRID) [PMID 29568061]; TXN (BioGRID) [PMID 35831314].
ACOT9 interacts with UBA1 (BioGRID) [PMID 33961781]; UBE2A (BioGRID) [PMID 25582440]; UBE2B (BioGRID) [PMID 25582440]; VDAC3 (BioGRID) [PMID 31536960]; WARS1 (BioGRID) [PMID 35831314]; WDR5 (BioGRID) [PMID 33022573]; ZBTB3 (BioGRID) [PMID 33961781]; ZRANB1 (BioGRID) [PMID 35944360].